# Lactic acidosis

Organism: Homo sapiens
Source: Human Phenotype Ontology gene annotations

An abnormal buildup of lactic acid in the body, leading to acidification of the blood and other bodily fluids.

Genes with this phenotype in their diseases (202):
- MLYCD (malonyl-CoA decarboxylase): malonic aciduria (OMIM:248360)
- MT-CO2: MELAS syndrome (OMIM:540000); MELAS (ORPHA:550, very frequent)
- TIMMDC1: Isolated complex I deficiency (ORPHA:2609, very frequent)
- COA8: Non-progressive predominantly posterior cavitating leukoencephalopathy with peripheral neuropathy (ORPHA:436271, frequent)
- MT-TS2: MELAS syndrome (OMIM:540000); MELAS (ORPHA:550, very frequent)
- COX8A: mitochondrial complex IV deficiency, nuclear type 15 (OMIM:619059, 1/1)
- MT-TQ: MELAS syndrome (OMIM:540000); MELAS (ORPHA:550, very frequent)
- PDHB: Pyruvate dehydrogenase E1-beta deficiency (ORPHA:255138, frequent); pyruvate dehydrogenase E1-beta deficiency (OMIM:614111, 2/2)
- SCO2: mitochondrial complex IV deficiency, nuclear type 1 (OMIM:220110, 13/13); cardioencephalomyopathy, fatal infantile, due to cytochrome c oxidase deficiency 1 (OMIM:604377, 8/9)
- EEFSEC (eukaryotic elongation factor, selenocysteine-tRNA specific): neurodevelopmental disorder with progressive spasticity and brain abnormalities (OMIM:621102, 1/1)
- NFU1: hereditary spastic paraplegia 93 (OMIM:620938, 2/20); multiple mitochondrial dysfunctions syndrome 1 (OMIM:605711, 4/4)
- DNM1L: encephalopathy, lethal, due to defective mitochondrial peroxisomal fission 1 (OMIM:614388, 2/2)
- ATP5PO: Isolated ATP synthase deficiency (ORPHA:254913, frequent)
- HSD17B10: HSD10 mitochondrial disease (OMIM:300438); HSD10 disease, neonatal type (ORPHA:391457, very frequent); HSD10 disease, infantile type (ORPHA:391428, frequent)
- NDUFAF2: Isolated complex I deficiency (ORPHA:2609, very frequent)
- MT-TN: mitochondrial complex IV deficiency, nuclear type 1 (OMIM:220110, 13/13)
- MT-TL1: MELAS syndrome (OMIM:540000); MELAS (ORPHA:550, very frequent)
- MT-ND6: MELAS syndrome (OMIM:540000); MELAS (ORPHA:550, very frequent)
- SLC25A3: Cardiomyopathy-hypotonia-lactic acidosis syndrome (ORPHA:91130, very frequent); cardiomyopathy-hypotonia-lactic acidosis syndrome (OMIM:610773)
- DLAT: pyruvate dehydrogenase E2 deficiency (OMIM:245348)
- MRPS22: hypotonia with lactic acidemia and hyperammonemia (OMIM:611719, 3/3)
- MT-CO3: MELAS syndrome (OMIM:540000); MELAS (ORPHA:550, very frequent)
- MT-CO1: MELAS syndrome (OMIM:540000); MELAS (ORPHA:550, very frequent)
- NDUFB11: Isolated complex I deficiency (ORPHA:2609, very frequent)
- NAXE: encephalopathy, progressive, early-onset, with brain edema and/or leukoencephalopathy, 1 (OMIM:617186)
- MTO1 (mitochondrial tRNA translation optimization 1): mitochondrial hypertrophic cardiomyopathy with lactic acidosis due to MTO1 deficiency (OMIM:614702, 3/3); Mitochondrial hypertrophic cardiomyopathy with lactic acidosis due to MTO1 deficiency (ORPHA:314637, very frequent)
- MPV17: mitochondrial DNA depletion syndrome 6 (hepatocerebral type) (OMIM:256810, 21/23)
- GFER: Congenital cataract-progressive muscular hypotonia-hearing loss-developmental delay syndrome (ORPHA:330054, frequent)
- TRMT5: combined oxidative phosphorylation defect type 26 (OMIM:616539, 2/2)
- UQCC2: mitochondrial complex III deficiency nuclear type 7 (OMIM:615824, 1/1)
- MRPS7: combined oxidative phosphorylation deficiency 34 (OMIM:617872, 1/2)
- PCCA: propionic acidemia (OMIM:606054)
- SLC25A13: Neonatal intrahepatic cholestasis due to citrin deficiency (ORPHA:247598, very frequent)
- YARS2: Mitochondrial myopathy and sideroblastic anemia (ORPHA:2598, very frequent); myopathy, lactic acidosis, and sideroblastic anemia 2 (OMIM:613561, 3/3)
- NDUFB7: mitochondrial complex I deficiency, nuclear type 39 (OMIM:620135, 1/1)
- UQCRFS1 (ubiquinol-cytochrome c reductase, Rieske iron-sulfur polypeptide 1): mitochondrial complex III deficiency, nuclear type 10 (OMIM:618775, 2/2)
- LARS2: hydrops-lactic acidosis-sideroblastic anemia-multisystemic failure syndrome (OMIM:617021, 1/1)
- SCO1: mitochondrial complex IV deficiency, nuclear type 1 (OMIM:220110, 13/13)
- SFXN4: growth and developmental delay-hypotonia-vision impairment-lactic acidosis syndrome (OMIM:615578, 2/2)
- FBP1: Fructose-1,6-bisphosphatase deficiency (ORPHA:348, very frequent)
- PCCB: propionic acidemia (OMIM:606054)
- FOXRED1: Isolated complex I deficiency (ORPHA:2609, very frequent); mitochondrial complex I deficiency, nuclear type 19 (OMIM:618241, 1/1)
- ACAD9: Acyl-CoA dehydrogenase 9 deficiency (ORPHA:99901, frequent); acyl-CoA dehydrogenase 9 deficiency (OMIM:611126, 4/4)
- AGK: Congenital cataract-hypertrophic cardiomyopathy-mitochondrial myopathy syndrome (ORPHA:1369, very frequent); Sengers syndrome (OMIM:212350, 2/2)
- MARS1: severe early-onset pulmonary alveolar proteinosis due to MARS deficiency (OMIM:615486, 1/1)
- MT-ATP6: Isolated ATP synthase deficiency (ORPHA:254913, frequent)
- NDUFA11: Isolated complex I deficiency (ORPHA:2609, very frequent); mitochondrial complex I deficiency, nuclear type 14 (OMIM:618236, 7/7)
- SUCLA2: mitochondrial DNA depletion syndrome, encephalomyopathic form with methylmalonic aciduria (OMIM:612073)
- TPK1: childhood encephalopathy due to thiamine pyrophosphokinase deficiency (OMIM:614458, 3/5)
- LIPT2: encephalopathy, neonatal severe, with lactic acidosis and brain abnormalities (OMIM:617668, 2/3)
- SDHD: Mitochondrial Complex II Deficiency Nuclear Type 3 (OMIM:619167, 1/1)
- NDUFAF4 (NADH:ubiquinone oxidoreductase complex assembly factor 4): Isolated complex I deficiency (ORPHA:2609, very frequent)
- VARS2: combined oxidative phosphorylation defect type 20 (OMIM:615917, 1/1)
- NDUFAF3: Isolated complex I deficiency (ORPHA:2609, very frequent); mitochondrial complex I deficiency, nuclear type 18 (OMIM:618240, 4/5)
- COX10: mitochondrial complex IV deficiency, nuclear type 1 (OMIM:220110, 13/13); mitochondrial complex IV deficiency, nuclear type 3 (OMIM:619046, 2/2)
- NDUFA8: mitochondrial complex I deficiency, nuclear type 37 (OMIM:619272, 1/2)
- PNPLA8: mitochondrial myopathy-lactic acidosis-deafness syndrome (OMIM:251950, 1/1)
- MT-ND3: Isolated complex I deficiency (ORPHA:2609, very frequent)
- MT-TH (mitochondrially encoded tRNA histidine): MELAS syndrome (OMIM:540000); MELAS (ORPHA:550, very frequent)
- LYRM4: combined oxidative phosphorylation deficiency 19 (OMIM:615595, 2/2)
- PHKA2: Glycogen storage disease due to liver phosphorylase kinase deficiency (ORPHA:264580, very rare); glycogen storage disease IXa1 (OMIM:306000, 5/12)
- COQ9: encephalopathy-hypertrophic cardiomyopathy-renal tubular disease syndrome (OMIM:614654, 1/1)
- MT-CYB: MELAS syndrome (OMIM:540000); Histiocytoid cardiomyopathy (ORPHA:137675, very rare)
- SUCLG1: mitochondrial DNA depletion syndrome 9 (OMIM:245400, 2/2); Fatal infantile lactic acidosis with methylmalonic aciduria (ORPHA:17, frequent)
- DAP3: Perrault syndrome 7 (OMIM:621101, 1/2)
- MT-ND2: Isolated complex I deficiency (ORPHA:2609, very frequent)
- MT-TT: Mitochondrial Myopathy, Lethal Infantile (OMIM:551000)
- TMEM70: mitochondrial complex V (ATP synthase) deficiency, nuclear type 2 (OMIM:614052, 25/25)
- FARS2: combined oxidative phosphorylation defect type 14 (OMIM:614946, 2/2)
- NDUFA1: Isolated complex I deficiency (ORPHA:2609, very frequent)
- NDUFS7: Isolated complex I deficiency (ORPHA:2609, very frequent)
- NDUFV2: Isolated complex I deficiency (ORPHA:2609, very frequent); mitochondrial complex I deficiency, nuclear type 7 (OMIM:618229, 1/1)
- TKFC: Congenital cataract-hypertrophic cardiomyopathy-mitochondrial myopathy syndrome (ORPHA:1369, very frequent); triokinase and FMN cyclase deficiency syndrome (OMIM:618805)
- NDUFS1: Isolated complex I deficiency (ORPHA:2609, very frequent); mitochondrial complex I deficiency, nuclear type 5 (OMIM:618226, 1/3)
- NDUFS3: Isolated complex I deficiency (ORPHA:2609, very frequent); mitochondrial complex I deficiency, nuclear type 8 (OMIM:618230)
- FH: fumaric aciduria (OMIM:606812); Fumaric aciduria (ORPHA:24, very rare)
- COX15: mitochondrial complex IV deficiency, nuclear type 1 (OMIM:220110, 13/13); cardioencephalomyopathy, fatal infantile, due to cytochrome c oxidase deficiency 2 (OMIM:615119, 1/1)
- GFM1: Hepatoencephalopathy due to combined oxidative phosphorylation defect type 1 (ORPHA:137681, frequent)
- FBXL4: mitochondrial DNA depletion syndrome 13 (OMIM:615471, 7/7)
- TUFM: combined oxidative phosphorylation defect type 4 (OMIM:610678)
- LIG3: Mitochondrial neurogastrointestinal encephalomyopathy (ORPHA:298, frequent)
- RYR1: Exercise-induced malignant hyperthermia (ORPHA:466650, occasional)
- TAFAZZIN (tafazzin, phospholipid-lysophospholipid transacylase): Barth syndrome (ORPHA:111, frequent)
- MT-ND4: MELAS (ORPHA:550, very frequent)
- PMPCA: Autosomal recessive cerebelloparenchymal disorder type 3 (ORPHA:1170, occasional)
- UQCC3: mitochondrial complex III deficiency nuclear type 9 (OMIM:616111, 1/1)
- MRPS16: combined oxidative phosphorylation defect type 2 (OMIM:610498, 1/1)
- ATP5F1A: Isolated ATP synthase deficiency (ORPHA:254913, frequent); mitochondrial complex V (ATP synthase) deficiency, nuclear type 4A (OMIM:620358, 4/6)
- TMEM126B: Isolated complex I deficiency (ORPHA:2609, very frequent); mitochondrial complex I deficiency, nuclear type 29 (OMIM:618250, 1/3)
- MT-TS1: mitochondrial complex IV deficiency, nuclear type 1 (OMIM:220110, 13/13); MELAS syndrome (OMIM:540000); MELAS (ORPHA:550, very frequent)
- PCK1: phosphoenolpyruvate carboxykinase deficiency, cytosolic (OMIM:261680, 1/1); Phosphoenolpyruvate carboxykinase deficiency (ORPHA:2880, frequent)
- LIPT1: lipoyl transferase 1 deficiency (OMIM:616299)
- COA6: cardioencephalomyopathy, fatal infantile, due to cytochrome c oxidase deficiency 4 (OMIM:616501, 1/1)
- HLCS: holocarboxylase synthetase deficiency (OMIM:253270, 1/1)
- LYRM7: mitochondrial complex III deficiency nuclear type 8 (OMIM:615838, 1/1)
- BCKDHA: maple syrup urine disease type 1A (OMIM:248600)
- BOLA3: multiple mitochondrial dysfunctions syndrome 2 (OMIM:614299, 1/1)
- TRMT10C: combined oxidative phosphorylation defect type 30 (OMIM:616974, 2/2)
- MT-ATP8: Isolated ATP synthase deficiency (ORPHA:254913, frequent)
- ISCU: hereditary myopathy with lactic acidosis due to ISCU deficiency (OMIM:255125)
- HADHA: mitochondrial trifunctional protein deficiency 1 (OMIM:609015, 13/17)
- PDP1: pyruvate dehydrogenase phosphatase deficiency (OMIM:608782, 2/2); Pyruvate dehydrogenase phosphatase deficiency (ORPHA:79246, frequent)
- LONP1: Pyruvate dehydrogenase E1-alpha deficiency (ORPHA:79243, frequent)
- MICOS13 (mitochondrial contact site and cristae organizing system subunit 13): combined oxidative phosphorylation deficiency 37 (OMIM:618329, 3/3)
- COQ2 (coenzyme Q2, polyprenyltransferase): coenzyme Q10 deficiency, primary, 1 (OMIM:607426)
- PHKG2: Glycogen storage disease due to liver phosphorylase kinase deficiency (ORPHA:264580, very rare); glycogen storage disease IXc (OMIM:613027)
- NDUFS8: Isolated complex I deficiency (ORPHA:2609, very frequent)
- TYMP: Mitochondrial neurogastrointestinal encephalomyopathy (ORPHA:298, frequent); mitochondrial DNA depletion syndrome 1 (OMIM:603041)
- CAMKMT: 2p21 microdeletion syndrome (ORPHA:163693, frequent)
- TACO1: mitochondrial complex IV deficiency, nuclear type 1 (OMIM:220110, 13/13)
- SLC25A4: Congenital cataract-hypertrophic cardiomyopathy-mitochondrial myopathy syndrome (ORPHA:1369, very frequent); mitochondrial DNA depletion syndrome 12A (cardiomyopathic type), autosomal dominant (OMIM:617184, 6/6)
- PET100 (PET100 cytochrome c oxidase chaperone): mitochondrial complex IV deficiency, nuclear type 12 (OMIM:619055, 1/1)
- GATC: combined oxidative phosphorylation deficiency 42 (OMIM:618839, 9/9)
- NDUFAF1: Isolated complex I deficiency (ORPHA:2609, very frequent); mitochondrial complex I deficiency, nuclear type 11 (OMIM:618234, 1/1)
- BCS1L: mitochondrial complex III deficiency nuclear type 1 (OMIM:124000, 2/2); GRACILE syndrome (ORPHA:53693, very frequent)
- LARS1: infantile liver failure syndrome 1 (OMIM:615438)
- ALDOB: hereditary fructose intolerance (OMIM:229600)
- SQOR: sulfide quinone oxidoreductase deficiency (OMIM:619221, 3/3)
- NDUFA6: Isolated complex I deficiency (ORPHA:2609, very frequent); mitochondrial complex I deficiency, nuclear type 33 (OMIM:618253, 2/4)
- PUS1: Mitochondrial myopathy and sideroblastic anemia (ORPHA:2598, very frequent); myopathy, lactic acidosis, and sideroblastic anemia 1 (OMIM:600462)
- MT-TV: MELAS syndrome (OMIM:540000)
- WARS2: WARS2-related combined oxidative phosphorylation defect (ORPHA:572798, frequent); neurodevelopmental disorder, mitochondrial, with abnormal movements and lactic acidosis, with or without seizures (OMIM:617710)
- CA5A (carbonic anhydrase 5A): hyperammonemic encephalopathy due to carbonic anhydrase VA deficiency (OMIM:615751)
- MT-TC (mitochondrially encoded tRNA cysteine): MELAS syndrome (OMIM:540000)
- NDUFV1: Isolated complex I deficiency (ORPHA:2609, very frequent)
- TRMU: acute infantile liver failure due to synthesis defect of mtDNA-encoded proteins (OMIM:613070)
- TANGO2: Recurrent metabolic encephalomyopathic crises-rhabdomyolysis-cardiac arrhythmia-intellectual disability syndrome (ORPHA:480864, frequent); recurrent metabolic encephalomyopathic crises-rhabdomyolysis-cardiac arrhythmia-intellectual disability syndrome (OMIM:616878, 12/13)
- ETHE1: Ethylmalonic encephalopathy (ORPHA:51188, frequent); ethylmalonic encephalopathy (OMIM:602473, 6/6)
- MT-TL2: MELAS syndrome (OMIM:540000)
- IBA57: Multiple mitochondrial dysfunctions syndrome type 3 (ORPHA:363424, occasional); multiple mitochondrial dysfunctions syndrome 3 (OMIM:615330, 1/1)
- CYC1 (cytochrome c1): mitochondrial complex III deficiency nuclear type 6 (OMIM:615453, 2/2)
- SLC52A1: ariboflavinosis (OMIM:615026, 1/1)
- DLD (dihydrolipoamide dehydrogenase): Pyruvate dehydrogenase E3 deficiency (ORPHA:2394, very frequent); pyruvate dehydrogenase E3 deficiency (OMIM:246900)
- MT-ND5 (mitochondrially encoded NADH dehydrogenase 5): MELAS syndrome (OMIM:540000); MELAS (ORPHA:550, very frequent)
- DGUOK: mitochondrial DNA depletion syndrome 3 (hepatocerebral type) (OMIM:251880, 19/19)
- MPC1: mitochondrial pyruvate carrier deficiency (OMIM:614741)
- NDUFS2: Isolated complex I deficiency (ORPHA:2609, very frequent); mitochondrial complex I deficiency, nuclear type 6 (OMIM:618228, 6/6)
- NDUFAF8: Isolated complex I deficiency (ORPHA:2609, very frequent); mitochondrial complex I deficiency, nuclear type 34 (OMIM:618776, 3/3)
- GTPBP3: Combined oxidative phosphorylation defect type 23 (ORPHA:444013, very frequent); combined oxidative phosphorylation defect type 23 (OMIM:616198, 12/12)
- TRNT1: congenital sideroblastic anemia-B-cell immunodeficiency-periodic fever-developmental delay syndrome (OMIM:616084, 3/4)
- NDUFA10: mitochondrial complex I deficiency, nuclear type 22 (OMIM:618243, 1/1)
- NDUFAF6: mitochondrial complex I deficiency, nuclear type 17 (OMIM:618239, 2/2)
- ELAC2: combined oxidative phosphorylation defect type 17 (OMIM:615440, 3/5)
- SERAC1: 3-methylglutaconic aciduria with deafness, encephalopathy, and Leigh-like syndrome (OMIM:614739); MEGDEL syndrome (ORPHA:352328, very frequent)
- PHKB: Glycogen storage disease due to liver and muscle phosphorylase kinase deficiency (ORPHA:79240, very rare)
- TK2: mitochondrial DNA depletion syndrome, myopathic form (OMIM:609560)
- SLC25A42: metabolic crises, recurrent, with variable encephalomyopathic features and neurologic regression (OMIM:618416, 1/1)
- C1QBP: combined oxidative phosphorylation deficiency 33 (OMIM:617713, 2/4)
- SLC37A4: glycogen storage disease Ib (OMIM:232220); glycogen storage disease Ib (OMIM:232240, 1/1); Glycogen storage disease due to glucose-6-phosphatase deficiency type Ib (ORPHA:79259, very frequent)
- IARS2: Leigh syndrome (ORPHA:506, very frequent)
- QRSL1: combined oxidative phosphorylation deficiency 40 (OMIM:618835, 9/9)
- COXFA4: mitochondrial complex IV deficiency, nuclear type 21 (OMIM:619065, 4/4)
- NDUFAF5: Isolated complex I deficiency (ORPHA:2609, very frequent); mitochondrial complex I deficiency, nuclear type 16 (OMIM:618238, 1/1)
- FASTKD2: mitochondrial complex IV deficiency, nuclear type 1 (OMIM:220110, 13/13)
- AARS2: combined oxidative phosphorylation defect type 8 (OMIM:614096, 1/2)
- SLC25A19: Amish lethal microcephaly (OMIM:607196, 1/1)
- PCK2 (phosphoenolpyruvate carboxykinase 2, mitochondrial): Phosphoenolpyruvate carboxykinase deficiency (ORPHA:2880, frequent)
- NDUFS6: Isolated complex I deficiency (ORPHA:2609, very frequent); mitochondrial complex I deficiency, nuclear type 9 (OMIM:618232, 2/2)
- ATP5MK: Isolated ATP synthase deficiency (ORPHA:254913, frequent)
- PDHA1: pyruvate dehydrogenase E1-alpha deficiency (OMIM:312170, 3/3); Pyruvate dehydrogenase E1-alpha deficiency (ORPHA:79243, frequent)
- NDUFS4 (NADH:ubiquinone oxidoreductase subunit S4): Isolated complex I deficiency (ORPHA:2609, very frequent); mitochondrial complex I deficiency, nuclear type 1 (OMIM:252010, 2/2)
- NDUFB10: Isolated complex I deficiency (ORPHA:2609, very frequent); mitochondrial complex 1 deficiency, nuclear type 35 (OMIM:619003, 1/1)
- FDX2: mitochondrial myopathy, episodic, with optic atrophy and reversible leukoencephalopathy (OMIM:251900, 1/1)
- EARS2: leukoencephalopathy-thalamus and brainstem anomalies-high lactate syndrome (OMIM:614924, 1/1)
- RMND1: combined oxidative phosphorylation defect type 11 (OMIM:614922, 4/4)
- PDHX: pyruvate dehydrogenase E3-binding protein deficiency (OMIM:245349); Pyruvate dehydrogenase E3-binding protein deficiency (ORPHA:255182, frequent)
- POLG: Mitochondrial neurogastrointestinal encephalomyopathy (ORPHA:298, frequent); mitochondrial DNA depletion syndrome 1 (OMIM:603041)
- SURF1: mitochondrial complex IV deficiency, nuclear type 1 (OMIM:220110, 13/13)
- NDUFB3: Isolated complex I deficiency (ORPHA:2609, very frequent); mitochondrial complex I deficiency, nuclear type 25 (OMIM:618246, 2/2)
- COX6B1: mitochondrial complex IV deficiency, nuclear type 1 (OMIM:220110, 13/13); mitochondrial complex IV deficiency, nuclear type 7 (OMIM:619051, 1/1)
- IVD: Isovaleric acidemia (ORPHA:33, frequent)
- LRPPRC: congenital lactic acidosis, Saguenay-Lac-Saint-Jean type (OMIM:220111, 10/10); Congenital lactic acidosis, Saguenay-Lac-Saint-Jean type (ORPHA:70472, very frequent)
- ATPAF2 (ATP synthase mitochondrial F1 complex assembly factor 2): Isolated ATP synthase deficiency (ORPHA:254913, frequent)
- PREPL: 2p21 microdeletion syndrome (ORPHA:163693, frequent)
- PLPBP: Pyridoxine-dependent-developmental and epileptic encephalopathy (ORPHA:3006, very rare)
- NSUN3: combined oxidative phosphorylation deficiency 48 (OMIM:619012, 1/1)
- MT-ND1 (mitochondrially encoded NADH dehydrogenase 1): Isolated complex I deficiency (ORPHA:2609, very frequent); MELAS syndrome (OMIM:540000); MELAS (ORPHA:550, very frequent)
- NDUFB9: Isolated complex I deficiency (ORPHA:2609, very frequent)
- SLC3A1: 2p21 microdeletion syndrome (ORPHA:163693, frequent)
- RRM2B: Mitochondrial neurogastrointestinal encephalomyopathy (ORPHA:298, frequent); mitochondrial DNA depletion syndrome 8a (OMIM:612075, 7/7)
- HADH: Hyperinsulinism due to short chain 3-hydroxylacyl-CoA dehydrogenase deficiency (ORPHA:71212, occasional)
- NDUFA9: Isolated complex I deficiency (ORPHA:2609, very frequent)
- NUBPL: Isolated complex I deficiency (ORPHA:2609, very frequent)
- GATB: combined oxidative phosphorylation deficiency 41 (OMIM:618838, 9/9)
- MT-TK: MELAS syndrome (OMIM:540000)
- PC: pyruvate carboxylase deficiency disease (OMIM:266150, 17/17)
- ALDH7A1: Pyridoxine-dependent-developmental and epileptic encephalopathy (ORPHA:3006, very rare)
- MT-TF (mitochondrially encoded tRNA phenylalanine): MELAS syndrome (OMIM:540000); MELAS (ORPHA:550, very frequent)
- MT-TW: MELAS syndrome (OMIM:540000); MELAS (ORPHA:550, very frequent)
- RFC4 (replication factor C subunit 4): Morimoto-Ryu-Malicdan neuromuscular syndrome (OMIM:621010, 1/1)
- PPM1B: 2p21 microdeletion syndrome (ORPHA:163693, frequent)
- MRPS34: combined oxidative phosphorylation deficiency 32 (OMIM:617664, 6/6)
- APTX: coenzyme Q10 deficiency, primary, 1 (OMIM:607426)
- COQ8A: Autosomal recessive ataxia due to ubiquinone deficiency (ORPHA:139485, occasional); autosomal recessive ataxia due to ubiquinone deficiency (OMIM:612016)
- G6PC1: glycogen storage disease due to glucose-6-phosphatase deficiency type IA (OMIM:232200, 5/5)
- LIAS: lipoic acid synthetase deficiency (OMIM:614462, 1/1)
- USP18: pseudo-TORCH syndrome 2 (OMIM:617397, 1/5)
- MIPEP: lethal left ventricular non-compaction-seizures-hypotonia-cataract-developmental delay syndrome (OMIM:617228, 4/4)
- TSFM: fatal mitochondrial disease due to combined oxidative phosphorylation defect type 3 (OMIM:610505)
- ATP5F1D: Isolated ATP synthase deficiency (ORPHA:254913, frequent); mitochondrial complex V (ATP synthase) deficiency, nuclear type 5 (OMIM:618120, 1/2)
- ATP5F1E: Isolated ATP synthase deficiency (ORPHA:254913, frequent); mitochondrial complex V (ATP synthase) deficiency, nuclear type 3 (OMIM:614053)
- MRPS14: combined oxidative phosphorylation deficiency 38 (OMIM:618378, 1/1)

Further genes annotated to more specific terms (7):
COX16, MT-TE, NADK2, OGDH, PYGL, SDHA, SLC25A26

Identifier: HP:0003128
Synonyms: Hyperlacticacidemia; Increased lactate in body; Lactic acidemia; Lacticacidemia; Lacticacidosis
Parent terms: is a Acidosis
Child terms with annotated genes: Stress/infection-induced lactic acidosis (3); Persistent lactic acidosis (1); Severe lactic acidosis (14); Exercise-induced lactic acidemia (1); Congenital lactic acidosis (4); Intermittent lactic acidemia (3); Chronic lactic acidosis (2)
